Cryptotis magnus: curated Gene Ontology annotations
Source: UniProt-GOA
Evidence codes: ISS sequence or structural similarity

mitochondrial inner membrane (cellular component, GO:0005743)
- MT-CYB (Cytochrome b): located in, ISS
